Organism: Drosophila melanogaster
Source: Alliance of Genome Resources curated wild-type expression

Genes expressed here (22):
- 5-HT2A (5-hydroxytryptamine (serotonin) receptor 2A): (adult stage, in situ reporter) PMID:17443822
- AstA (Allatostatin A): (adult stage, immunohistochemistry) PMID:20575072
- brp (bruchpilot): (adult stage, immunohistochemistry) PMID:10098944
- CG14207 (uncharacterized protein): (adult stage, in situ reporter)
- ChAT (Choline acetyltransferase): (adult stage, in situ reporter) PMID:18803813
- DIP-gamma (Dpr-interacting protein gamma): (adult stage, in situ reporter) PMID:26687361
- Dop1R1 (Dopamine 1-like receptor 1): (adult stage, in situ reporter) PMID:20376353
- drk (downstream of receptor kinase): (adult stage, immunohistochemistry) PMID:24035392; (adult stage, immunohistochemistry) PMID:19244537
- drl (derailed): (pupal stage P6, immunohistochemistry) PMID:17934456; (pupal stage P7, immunohistochemistry) PMID:17934456; 2 more
- Gr64f (Gustatory receptor 64f): (adult stage, in situ reporter) PMID:25702577
- Ir8a (Ionotropic receptor 8a): (adult stage, in situ reporter) PMID:23804096
- mGluR (metabotropic Glutamate Receptor): (adult stage, immunohistochemistry) PMID:11536189
- Mip (Myoinhibiting peptide precursor): (adult stage, immunohistochemistry) PMID:20575072
- Ms (Myosuppressin): (adult stage, immunohistochemistry) PMID:20575072
- Nplp1 (Neuropeptide-like precursor 1): (adult stage, immunohistochemistry) PMID:20575072
- Orco (Odorant receptor co-receptor): (adult stage, in situ reporter) PMID:16582903
- Rdl (Resistant to dieldrin): (adult stage, immunohistochemistry) PMID:18093529
- SIFa (SIFamide): (adult stage, immunohistochemistry) PMID:20575072; (adult stage, in situ reporter) PMID:20575072
- Tk (Tachykinin): (adult stage, immunohistochemistry) PMID:20575072
- TkR99D (Tachykinin-like receptor at 99D): (adult stage, immunohistochemistry) PMID:19625621
- VGAT (Vesicular GABA Transporter): (adult stage, immunohistochemistry) PMID:20435823
- Wnt5 (Wnt oncogene analog 5): (pharate adult stage P8, immunohistochemistry) PMID:17934456; (pupal stage P7, immunohistochemistry) PMID:17934456; 2 more

Further genes annotated to more specific terms (76):
brv1, caps, Ent2, fru, Gr21a, Gr28a, Gr5a, Gr63a, Gr64b, hec, Ir25a, Ir31a, Ir40a, Ir41a, Ir64a, Ir68a, Ir75a, Ir75d, Ir76a, Ir76b, Ir84a, Ir92a, Ir93a, lncRNA:sphinx, lz,
Or10a, Or13a, Or19a, Or19b, Or22a, Or22b, Or23a, Or2a, Or33a, Or33b, Or33c, Or35a, Or42a, Or42b, Or43a, Or43b, Or46a, Or47a, Or47b, Or49a, Or49b, Or56a, Or59b, Or59c, Or65a,
Or65b, Or65c, Or67a, Or67b, Or67c, Or67d, Or69a, Or71a, Or7a, Or82a, Or83c, Or85a, Or85d, Or85e, Or85f, Or88a, Or92a, Or98a, Or9a, robo1, robo3, sNPF, Ten-a, Ten-m, Toll-6,
Toll-7

Structure: adult antennal lobe glomerulus
Glomerulus of the adult antennal lobe, defined by the output terminals of specific sets of sensory neurons (Bates et al., 2020).
Identifier: FBbt:00067500
Parent terms: is a antennal lobe glomerulus; part of adult antennal lobe
Child terms with annotated genes: antennal lobe glomerulus VP (5); antennal lobe glomerulus DA4 (4); antennal lobe glomerulus VA1 (8); antennal lobe glomerulus VA7 (3); antennal lobe glomerulus VM5 (1); antennal lobe glomerulus V (3); antennal lobe glomerulus VM7 (3); antennal lobe glomerulus DP1 (3); adult olfactory antennal lobe glomerulus (69); adult thermosensory antennal lobe glomerulus (5); adult hygrosensory antennal lobe glomerulus (6)
